Regulator (lncRNA or gene): NR_003923
Species: Homo sapiens
Database: LncTarD

Positively regulated targets (1):
- IL22RA1 (interleukin 22 receptor subunit alpha 1): Glaucoma, ceRNA(miR-760), cell proliferation(+);cell migration(+);fibrotic(+);cell autophagy(+); Glaucoma, ceRNA(miR-215-3p), cell proliferation(+);cell migration(+);fibrotic(+);cell autophagy(+); PMID 31391457
